TLX2 (T cell leukemia homeobox 2)
Homo sapiens, ChEA3 tissue library, breast

Content: genes co-expressed with the factor in samples of this tissue

Co-expressed genes (300):
RP11-161N3.3, COX6B1P3, RP11-812E19.10, RP11-44N21.2, MTCO1P5, OR4P4, SERF1AP1, TSPY1, FBXO10, NECAP1P2, AC005740.4, LTO1P1, RP13-977J11.5, RP4-800M22.2, TAS2R60, CTB-152G17.5, CBX1P2, FNDC3CP, RP11-712B9.6, AC006028.11, AC007237.2, RP11-187C18.3, EFNB3, AC008746.10, FKBP4P2,
AC005255.5, RP11-626I20.1, TRPC7, LL22NC03-48A11.14, HAUS8P1, RP11-293K19.1, TMEM198, ST6GALNAC6, RP11-174E22.2, LL22NC03-22A12.9, PLEKHG5, CT47A6, FDPSP8, RESP18, IGLVIVOR22-2, CTD-2533K21.2, NT5C1A, RP1-48J14.1, OR6K6, RP11-541H12.1, CCER1, RGS8, RCBTB2P1, HMGN2P34, RP11-211N8.6,
KRTAP9-7, RP11-81A22.5, RP13-254B10.1, KRT8P27, CTD-3187F8.12, CCT8L2, STK25P1, AC005034.2, ATP5PBP6, UNC93B8, NANOGP7, OR4C3, RP11-591L14.1, AC068042.1, RP11-560A7.1, OR10AH1P, RP11-815I9.3, DUX4L26, RP11-182E14.1, EXOSC4, SLC25A3P1, GU182352.1, RP11-314N2.2, CICP5, RP11-66N11.6,
RP11-235P11.1, COX15, DUX4L37, SOCS2P1, AXIN1, MTCYBP19, DUX4L35, AC009892.2, DUX4L17, RP11-339B21.8, BECN2, WIZP1, TRPC3, RP11-162O12.1, CTC-425K20.1, RP11-166N6.1, H2BW2, HMGN2P28, RP11-192B18.1, RP11-552O4.2, RP11-452D2.1, RCC2P8, AC091813.2, RP11-486E2.1, PVALEF,
AARS1P1, GAS2L1, CEACAM21, OR3A3, GS1-466O4.3, PRSS46P, RP11-26C10.1, GLIS1, B3GNT6, TRIM7, IZUMO4, RP11-196G18.1, RP11-12P19.2, SDCBP2P1, USP49, MTND6P19, ST13P11, SOAT2, CLCNKB, ECM1P1, OR52J1P, KY, DLGAP3, DUX4L27, RP11-312J18.7,
MAF1, SLC22A13, CABP2, RPL23AP14, MKI67P1, RP5-903E17.2, ATG14, TMED10P2, RP11-106M3.2, CICP26, RP3-431P23.2, UNC93B2, RP13-177J6.3, OR4C45, ACE3P, SPAG11A, AC027612.1, CCT8L1P, ST7L, UGT1A13P, HMGN1P32, OR6Q1, AMMECR1LP1, CTC-339O9.2, FER1L5,
PRDX2P1, BEND5, KRTAP6-1, RP11-188C12.2, OR51F1, RP1-102E24.6, CIMAP1D, REN, SLC4A3, CA10, OR13E1P, HLA-DQB3, RP11-820I16.2, AC016700.4, NALF2, RBM22P5, PPP2R3B, NOP56P2, RP11-335L23.2, AMN, LIN28AP2, RPSAP59, OR52H1, AC092610.12, AC093724.2,
AC008694.3, RP11-147K6.1, RP11-568G11.5, RP1-52J10.9, HMGN1P33, RP11-322N21.2, CCIN, RPL36AP39, KIAA0586, RP11-231I13.2, JAKMIP2, PURG, ASPG, AC139143.2, TRBJ2-2, SYN2, OR4A15, EFCAB14P1, RPS4XP1, KRT33B, INA, CEACAM16, RTN4RL2, AP001331.1, GS1-124K5.9,
IGLV2-28, RP11-291C6.1, CLDN17, WBP1LP7, RP11-281P11.1, KRT18P50, SLC10A2, SLC25A6P5, GAREM2, BOLL, ADGRA1, ZNF362, MYLK2, SLC31A1P1, RP11-478C6.1, RP11-88I21.1, OR6B1, FZD9, BICD1P1, RP11-718M20.5, HINT2P1, OR3A2, ROBO1, ATP6V0CP1, RP11-46A10.6,
RP11-43P8.2, ELOCP24, THRA, VSTM5, AC103563.7, NDUFA5P3, FGFR3P1, C8orf88, C1QL1P1, RP11-872D17.8, OR11I1P, RP11-76N22.1, ADRB3, PPIAP13, MBOAT4, DNAAF8, CTC-441N14.4, RP11-481L19.2, ABHD17AP8, GALR2, CTD-3051L14.14, POU2AF3, GXYLT1P4, PRRT1, SLC17A8,
CATIP, KB-1517D11.2, TRIM51FP, USP17L4, GSTO3P, CRACD, RP11-692E14.1, RP11-402K9.1, GLMP, SPDYE17, LOXL2, RP11-861E21.3, KRT8P42, KRT78, AC131263.1, RP11-390F4.2, HTR1B, YPEL5P1, RP11-501H19.2, EXOC7P1, FAM166AP4, CD70, OR4C10P, TEX22, VPS16,
ULK4P2, MYADML2, CEP43, NTF3, CH507-254M2.5, RP11-270M14.1, PSMC1P6, HTR3A, RP11-51E20.1, RPS3AP50, AGO1, FOXE1, MKRN2OS, CCDC200, RP11-309L24.6, RP11-80F22.8, GNL2P1, RP11-1081L13.5, PDCD6IPP2, MYL6BP1, RPL7L1P11, ZSCAN5C, COASY, RRP9, NEFH
